Organism: Homo sapiens
Source: Probes & Drugs

Targets (13):
- CA4 (carbonic anhydrase 4): inhibitor; biochemical pActivity 7.28
- CA3 (carbonic anhydrase 3): biochemical pActivity 6.3
- CA12 (carbonic anhydrase 12): inhibitor; biochemical pActivity 6.35
- CA2 (carbonic anhydrase 2): inhibitor; biochemical pActivity 4.96
- CA14 (carbonic anhydrase 14): inhibitor; biochemical pActivity 6.3
- CA6 (carbonic anhydrase 6): inhibitor; biochemical pActivity 6.13
- CA15: biochemical pActivity 6.19
- CA9 (carbonic anhydrase 9): inhibitor; biochemical pActivity 6.42
- CA5A (carbonic anhydrase 5A): biochemical pActivity 7.36
- CA13 (carbonic anhydrase 13): biochemical pActivity 6.2
- CA7 (carbonic anhydrase 7): biochemical pActivity 6.38
- CA1 (carbonic anhydrase 1): inhibitor; biochemical pActivity 4.88
- CA5B (carbonic anhydrase 5B): biochemical pActivity 6.27

Compound: Cadaverine
